# ADAMTS15

Organism: Homo sapiens
Source: miEAA, miRTarBase mature

microRNAs (5):
hsa-miR-137-3p, hsa-miR-6858-3p, hsa-miR-4540, hsa-miR-208b-5p, hsa-miR-208a-5p
